laminin receptor activity
Danio rerio, Gene Ontology annotations

Combining with a laminin, a glycoprotein that constitutes the majority of proteins in the basement membrane, to initiate a change in cell activity.

Identifier: GO:0005055
Parent terms: is a cell adhesion mediator activity
Aspect: molecular function
Evidence codes: IEA electronic annotation

Genes annotated directly (1):
- rpsa (ribosomal protein SA): enables, IEA
